Organism: Homo sapiens
Source: DisGeNET, curated associations
Class: Neoplastic Process

Associated genes (22):
- BCL6 (BCL6 transcription repressor): score 0.33; CTD; 1 papers
- MYC (MYC proto-oncogene, bHLH transcription factor): score 0.32; ORPHANET; 0 papers
- BCL2 (BCL2 apoptosis regulator): score 0.31; CTD; 2 papers
- BHMT (betaine--homocysteine S-methyltransferase): score 0.30; CTD; 1 papers
- CASP10 (caspase 10): score 0.30; CTD; 0 papers
- CBS (cystathionine beta-synthase): score 0.30; CTD; 1 papers
- CSF2 (colony stimulating factor 2): score 0.30; CTD; 3 papers
- CSF3 (colony stimulating factor 3): score 0.30; CTD; 1 papers
- CYP2E1 (cytochrome P450 family 2 subfamily E member 1): score 0.30; CTD; 1 papers
- EPHX1 (epoxide hydrolase 1): score 0.30; CTD; 1 papers
- FPGS (folylpolyglutamate synthase): score 0.30; CTD; 1 papers
- HLA-DRB1 (major histocompatibility complex, class II, DR beta 1): score 0.30; CTD; 1 papers
- IFNA2 (interferon alpha 2): score 0.30; CTD; 1 papers
- MTHFR (methylenetetrahydrofolate reductase): score 0.30; CTD; 1 papers
- PRF1 (perforin 1): score 0.30; CTD; 0 papers
- SHMT1 (serine hydroxymethyltransferase 1): score 0.30; CTD; 1 papers
- TFRC (transferrin receptor): score 0.30; CTD; 1 papers
- TYMS (thymidylate synthetase): score 0.30; CTD; 1 papers
- RAD54L (RAD54 like): score 0.30; CTD; 0 papers
- BCL10 (BCL10 immune signaling adaptor): score 0.30; CTD; 0 papers
- CHEK2 (checkpoint kinase 2): score 0.30; CTD; 1 papers
- RAD54B (RAD54 homolog B): score 0.30; CTD; 0 papers

Disease: Lymphoma, Small Noncleaved-Cell
UMLS: C0079770
